# regulation of oocyte development (GO:0060281)

Organism: Caenorhabditis elegans
Source: WormEnrichr library GO Biological Process GeneRIF
Set type: genes linked to the term through PubMed papers that mention both

Genes (76):
- abcf-3 (ABC transporter domain-containing protein)
- abts-1 (Anion exchange protein)
- alg-1 (Protein argonaute-1)
- alg-2 (Protein argonaute-1)
- ani-1 (Anillin-like protein 1)
- cacn-1 (Splicing factor Cactin)
- car-1 (Protein LSM14 homolog car-1)
- cav-1 (Caveolin;Caveolin-1)
- cdc-25.2 (M-phase inducer phosphatase;M-phase inducer phosphatase cdc-25.2)
- cdt-2 (WD_REPEATS_REGION domain-containing protein)
- cgh-1 (ATP-dependent RNA helicase cgh-1)
- csr-1 (Piwi domain-containing protein)
- daf-16 (Forkhead box protein O)
- daf-18 (Phosphatidylinositol 3,4,5-trisphosphate 3-phosphatase and dual-specificity protein phosphatase daf-18)
- daz-1 (DAZ protein 1)
- drh-3 (Helicase ATP-binding domain-containing protein)
- egg-3 (Protein tyrosine phosphatase-like protein egg-3)
- egrh-1 (Early growth response factor homolog 1)
- elli-1 (Enlarged germline granules protein 1)
- elt-2 (Transcription factor elt-2)
- fbf-1 (Fem-3 mRNA-binding factor 1)
- fem-3 (Sex-determination protein fem-3)
- fos-1 (Transcription factor fos-1)
- gck-1 (Germinal center kinase 1;non-specific serine/threonine protein kinase)
- gcn-1 (TOG domain-containing protein)
- gld-1 (Female germline-specific tumor suppressor gld-1)
- gld-2 (Poly(A) RNA polymerase gld-2;polynucleotide adenylyltransferase)
- glp-1 (glp-1/Notch intracellular domain)
- hpl-1 (Chromobox protein homolog hpl-1)
- hrg-3 (Heme Responsive Gene)
- htas-1 (Histone H2A)
- jun-1 (BZIP domain-containing protein;Transcription factor jun-1)
- kcc-2 (K+/Cl-Cotransporter)
- kin-18 (Serine/threonine-protein kinase SULU)
- let-23 (Receptor tyrosine-protein kinase let-23;receptor protein-tyrosine kinase)
- lin-15B (Protein lin-15B)
- lin-41 (Protein lin-41)
- mbk-2 (Dual specificity tyrosine-phosphorylation-regulated kinase mbk-2)
- mdl-1 (Mad-like protein 1)
- med-1 (GATA-type domain-containing protein)
- mex-3 (Growth-regulating factor;K Homology domain-containing protein)
- mex-5 (Zinc finger protein mex-5)
- mpk-1 (Mitogen-activated protein kinase mpk-1)
- mrg-1 (Mortality factor related protein 1)
- nos-1 (Nanos-type domain-containing protein)
- nos-2 (Nanos-type domain-containing protein)
- oma-1 (CCCH-type zinc finger protein oma-1)
- oma-2 (CCCH-type zinc finger protein oma-2)
- pam-1 (Puromycin-sensitive aminopeptidase)
- par-1 (Serine/threonine-protein kinase par-1)
- par-4 (Serine/threonine-protein kinase par-4)
- pash-1 (DRBM domain-containing protein)
- pie-1 (Pharynx and intestine in excess protein 1)
- pos-1 (RNA-binding protein pos-1)
- puf-5 (Pumilio domain-containing protein 5)
- puf-6 (Pumilio domain-containing protein 6)
- puf-7 (Pumilio domain-containing protein 7)
- puf-8 (PUM-HD domain-containing protein)
- rab-11.1 (Ras-related protein rab-11.1)
- rei-1 (Guanine nucleotide exchange factor rei-1)
- sacy-1 (RNA helicase)
- sep-1 (Separin homolog sep-1)
- set-2 (Histone-lysine N-methyltransferase set-2)
- skn-1 (BZIP domain-containing protein;Protein skinhead-1)
- spe-38 (uncharacterized protein)
- spe-41 (Transient receptor ion channel domain-containing protein)
- spn-4 (RRM domain-containing protein)
- sptf-3 (Specificity protein transcription factor 3)
- stip-1 (Septin and tuftelin-interacting protein 1 homolog;Tuftelin interacting protein N-terminal domain-containing protein)
- tra-1 (Sex-determining transformer protein 1)
- utx-1 (JmjC domain-containing protein)
- vbh-1 (RNA helicase)
- vps-33.1 (Vacuolar protein sorting-associated protein 33A)
- vps-33.2 (Vacuolar protein sorting-associated protein 33B)
- wdr-5.1 (WD repeat-containing protein wdr-5.1)
- zif-1 (Zinc finger-interacting factor 1)
